Organism: Homo sapiens
Source: Harmonizome dataset Pathway Commons Protein-Protein Interactions
Set type: interacting protein
Association: protein-protein associations from low-throughput or high-throughput protein-protein interaction data
Measurement: association by data aggregation

Genes (70):
ACTA1, ARIH1, BTRC, CALM1, CALML3, CAND1, CDC25B, CDC37, CLPX, CUL1, DCC, DYNLL1, ECPAS, ENAH, FBXW11, FSCN1, HIVEP1, HIVEP2, HSP90AA1, INPP5D, INPP5J, INPP5K, INPPL1, ITGB1, ITGB3,
ITGB5, LLGL1, LLGL2, NIPSNAP1, NIPSNAP2, NRDC, NUDC, OGT, PAN2, PARD6B, PARD6G, PDCD4, PIK3C2A, PIK3C2B, PIK3C2G, PIK3CA, PIK3CB, PIK3CD, PIK3CG, PIK3R1, PIK3R2, PIK3R3, PIK3R5, PIK3R6, PIP4K2A,
PIP4K2B, PIP5K1A, PIP5K1B, PIP5K1C, PLA2G10, PRKCI, RAPGEF2, SKP1, SQSTM1, SUN2, TERF2, TFAP4, TUBA1A, TUBB2B, TUBGCP3, UBC, USP37, USP47, VASP, ZRANB1

Gene list: MYO10
myosin X. This gene encodes a member of the myosin superfamily. The protein represents an unconventional myosin; it should not be confused with the conventional non-muscle myosin-10 (MYH10). Unconventional myosins contain the basic domains of conventional myosins and are further distinguished from class members by their tail domains. This gene functions as an actin-based molecular motor and plays a role in integration of F-actin and microtubule cytoskeletons during meiosis. [provided by RefSeq, Dec 2011] (NCBI Entrez Gene Database, 4651)
Link: http://www.ncbi.nlm.nih.gov/gene/4651
